Organism: Gallus gallus
Source: Gene Ontology annotations
Aspect: biological process
Evidence codes: IBA biological aspect of ancestor; IEA electronic annotation

Genes annotated directly (2):
- CAV3 (caveolin 3): involved in, IEA
- SLMAP (sarcolemma associated protein): involved in, IBA

GO term: regulation of membrane depolarization during cardiac muscle cell action potential
Any process that modulates the frequency, rate or extent of membrane depolarization during a cardiac muscle cell action potential.
Identifier: GO:1900825
Parent terms: is a regulation of membrane depolarization during action potential
Regulates: regulates membrane depolarization during cardiac muscle cell action potential
Child terms with annotated genes: negative regulation of membrane depolarization during cardiac muscle cell action potential (1)
